Organism: Mus musculus
Source: Enrichr library MGI Mammalian Phenotype 2017
Set type: genes associated with a phenotype

Genes (18):
Alms1 Dnmt3l Fanca Foxc1 Foxp3 Gnrhr Kiss1r Lhb Lmna Mad2l2 Mcph1 Nanos3 Nhlh2 Prop1 Rdh10 Trim37 Trip13 Trp53

Gene list: MP:0001116 small gonad
